Organism: Homo sapiens
Source: miEAA, GO Annotations indirect mature

microRNAs (217):
hsa-let-7a-3p hsa-let-7a-5p hsa-let-7b-5p hsa-let-7c-3p hsa-miR-100-5p hsa-miR-106a-5p hsa-miR-106b-5p hsa-miR-10a-5p hsa-miR-1178-5p hsa-miR-1182 hsa-miR-1252-3p hsa-miR-1257 hsa-miR-1258 hsa-miR-125b-5p hsa-miR-126-3p hsa-miR-130b-3p hsa-miR-132-3p hsa-miR-1324 hsa-miR-134-3p hsa-miR-1343-3p hsa-miR-1343-5p hsa-miR-135a-5p hsa-miR-141-3p hsa-miR-143-5p hsa-miR-149-3p
hsa-miR-149-5p hsa-miR-155-5p hsa-miR-16-1-3p hsa-miR-17-5p hsa-miR-181b-5p hsa-miR-1827 hsa-miR-185-5p hsa-miR-192-5p hsa-miR-193a-3p hsa-miR-193b-3p hsa-miR-1976 hsa-miR-199a-3p hsa-miR-199b-3p hsa-miR-203a-3p hsa-miR-204-3p hsa-miR-205-5p hsa-miR-20a-5p hsa-miR-20b-5p hsa-miR-21-5p hsa-miR-211-3p hsa-miR-2113 hsa-miR-212-3p hsa-miR-214-5p hsa-miR-215-5p hsa-miR-218-5p
hsa-miR-22-3p hsa-miR-221-3p hsa-miR-222-5p hsa-miR-223-3p hsa-miR-23a-5p hsa-miR-23b-3p hsa-miR-23b-5p hsa-miR-24-3p hsa-miR-2467-3p hsa-miR-2682-3p hsa-miR-26a-5p hsa-miR-26b-5p hsa-miR-28-3p hsa-miR-302b-3p hsa-miR-302b-5p hsa-miR-302d-5p hsa-miR-30a-5p hsa-miR-30b-5p hsa-miR-30c-5p hsa-miR-30d-5p hsa-miR-30e-5p hsa-miR-31-3p hsa-miR-31-5p hsa-miR-3127-3p hsa-miR-3129-5p
hsa-miR-3134 hsa-miR-3140-5p hsa-miR-3144-3p hsa-miR-3148 hsa-miR-3150a-3p hsa-miR-3152-3p hsa-miR-3153 hsa-miR-3158-5p hsa-miR-3175 hsa-miR-3177-5p hsa-miR-3188 hsa-miR-3190-3p hsa-miR-329-3p hsa-miR-330-3p hsa-miR-331-3p hsa-miR-335-5p hsa-miR-342-3p hsa-miR-34a-5p hsa-miR-3606-3p hsa-miR-3611 hsa-miR-3612 hsa-miR-3614-5p hsa-miR-362-3p hsa-miR-3646 hsa-miR-3657
hsa-miR-3664-5p hsa-miR-3678-3p hsa-miR-369-3p hsa-miR-374a-5p hsa-miR-374b-5p hsa-miR-379-3p hsa-miR-380-3p hsa-miR-3909 hsa-miR-410-3p hsa-miR-411-3p hsa-miR-4270 hsa-miR-4279 hsa-miR-4283 hsa-miR-4306 hsa-miR-4311 hsa-miR-4318 hsa-miR-4325 hsa-miR-4433b-3p hsa-miR-4441 hsa-miR-4446-3p hsa-miR-4453 hsa-miR-4495 hsa-miR-4506 hsa-miR-450b-3p hsa-miR-4534
hsa-miR-4538 hsa-miR-4644 hsa-miR-4646-5p hsa-miR-4668-5p hsa-miR-4669 hsa-miR-4685-5p hsa-miR-4693-5p hsa-miR-4698 hsa-miR-4722-3p hsa-miR-494-3p hsa-miR-498-5p hsa-miR-5001-3p hsa-miR-5003-5p hsa-miR-5010-3p hsa-miR-5089-5p hsa-miR-511-5p hsa-miR-513a-3p hsa-miR-513c-3p hsa-miR-519a-3p hsa-miR-519b-3p hsa-miR-519c-3p hsa-miR-519d-3p hsa-miR-526b-3p hsa-miR-569 hsa-miR-5692b
hsa-miR-5692c hsa-miR-590-5p hsa-miR-619-3p hsa-miR-629-5p hsa-miR-650 hsa-miR-6513-5p hsa-miR-6515-3p hsa-miR-660-3p hsa-miR-6727-3p hsa-miR-6728-5p hsa-miR-6731-5p hsa-miR-6733-5p hsa-miR-6739-5p hsa-miR-6742-3p hsa-miR-6746-5p hsa-miR-6747-3p hsa-miR-675-5p hsa-miR-6754-5p hsa-miR-6756-3p hsa-miR-6760-5p hsa-miR-6763-5p hsa-miR-6771-5p hsa-miR-6778-3p hsa-miR-6781-3p hsa-miR-6783-3p
hsa-miR-6791-3p hsa-miR-6798-5p hsa-miR-6805-5p hsa-miR-6808-5p hsa-miR-6819-3p hsa-miR-6825-5p hsa-miR-6829-3p hsa-miR-6829-5p hsa-miR-6830-3p hsa-miR-6833-5p hsa-miR-6836-3p hsa-miR-6837-5p hsa-miR-6839-3p hsa-miR-6846-5p hsa-miR-6848-5p hsa-miR-6852-3p hsa-miR-6852-5p hsa-miR-6877-3p hsa-miR-6882-5p hsa-miR-6893-5p hsa-miR-7-5p hsa-miR-7113-5p hsa-miR-7114-5p hsa-miR-758-3p hsa-miR-769-3p
hsa-miR-7845-5p hsa-miR-7851-3p hsa-miR-8063 hsa-miR-8082 hsa-miR-8085 hsa-miR-875-5p hsa-miR-877-3p hsa-miR-892a hsa-miR-9-3p hsa-miR-93-5p hsa-miR-935 hsa-miR-936 hsa-miR-939-3p hsa-miR-939-5p hsa-miR-940 hsa-miR-98-5p hsa-miR-99a-5p

microRNA set: Rb-E2F complex (GO:0035189)
